Compound: EPHEDRINE
Species: Homo sapiens
Database: DGIdb

Targets (16):
- DRD2 (dopamine receptor D2): TTD
- ADRA2B (adrenoceptor alpha 2B): agonist; ChEMBL
- HPGD (15-hydroxyprostaglandin dehydrogenase): DTC
- ADRB2 (adrenoceptor beta 2): agonist; ChEMBL, GuideToPharmacology
- ADRB3 (adrenoceptor beta 3): agonist; ChEMBL
- MPHOSPH8 (M-phase phosphoprotein 8): DTC
- EHMT2 (euchromatic histone lysine methyltransferase 2): DTC
- ADRA1B (adrenoceptor alpha 1B): agonist; ChEMBL
- ADRA1A (adrenoceptor alpha 1A): agonist; ChEMBL, TEND, TdgClinicalTrial
- POLB (DNA polymerase beta): DTC
- ADRA1D (adrenoceptor alpha 1D): agonist; ChEMBL
- ADRB1 (adrenoceptor beta 1): agonist; ChEMBL
- ADRA2C (adrenoceptor alpha 2C): agonist; ChEMBL
- KDM4E (lysine demethylase 4E): DTC
- ADRA2A (adrenoceptor alpha 2A): agonist; ChEMBL
- ALDH1A1 (aldehyde dehydrogenase 1 family member A1): DTC
